internal carotid artery
Mus musculus, Alliance of Genome Resources curated wild-type expression

Identifier: EMAPA:16328
Parent terms: is a carotid artery
Aspect: anatomical structure

Genes expressed here (27):
- Mmp17 (matrix metallopeptidase 17): (TS22, knock-in reporter) PMID:28926609; (TS19, knock-in reporter) PMID:28926609
- Ccm2 (cerebral cavernous malformation 2): (TS22, RNA in situ) PMID:16455310
- Pecam1 (platelet/endothelial cell adhesion molecule 1): (TS17, immunohistochemistry) PMID:23708998
- E2f1 (E2F transcription factor 1): (TS27, RNA in situ) PMID:8788032; (TS25, RNA in situ) PMID:8788032; 2 more
- Ephb4 (Eph receptor B4): (TS15, knock-in reporter) PMID:10518221
- Edn1 (endothelin 1): (TS21, RT-PCR) PMID:18401410
- Ece1 (endothelin converting enzyme 1): (TS21, RT-PCR) PMID:18401410
- Acvrl1 (activin A receptor, type II-like 1): (TS26, knock-in reporter) PMID:12970115
- Krit1 (KRIT1, ankyrin repeat containing): (TS22, RNA in situ) PMID:16455310
- Tgfb1 (transforming growth factor, beta 1): (TS15, RNA in situ) PMID:1696875
- Notch1 (notch 1): (TS21, RNA in situ) PMID:15882997
- Aebp1 (AE binding protein 1): (TS19, immunohistochemistry) PMID:15749083
- Efna1 (ephrin A1): (TS16, RNA in situ) PMID:9831653
- Npr3 (natriuretic peptide receptor 3): (TS17, RNA in situ) PMID:15196958
- Tbx1 (T-box 1): (TS19, knock-in reporter) PMID:11971873
- Dll4 (delta like canonical Notch ligand 4): (TS13, knock-in reporter) PMID:15466159; (TS17, knock-in reporter) PMID:15923152
- Acvr1 (activin A receptor, type 1): (TS20, RNA in situ) PMID:7577669
- Notch3 (notch 3): (TS21, RNA in situ) PMID:15882997
- Pdcd10 (programmed cell death 10): (TS22, RNA in situ) PMID:16455310
- Acta2 (actin alpha 2, smooth muscle, aorta): (TS19, immunohistochemistry) PMID:8905017; (TS17, immunohistochemistry) PMID:8905017
- Inhba (inhibin beta-A): (TS20, RNA in situ) PMID:7821227
- Tmem100 (transmembrane protein 100): (TS20, knock-in reporter) PMID:20848592; (TS19, knock-in reporter) PMID:20848592
- Efnb2 (ephrin B2): (TS15, knock-in reporter) PMID:11880349
- Uchl1 (ubiquitin carboxy-terminal hydrolase L1): (TS21, immunohistochemistry) PMID:12074562
- Notch4 (notch 4): (TS21, RNA in situ) PMID:15882997
- Glmn (glomulin, FKBP associated protein): (TS22, RNA in situ) PMID:15053987
- Tubb3 (tubulin, beta 3 class III): (TS21, immunohistochemistry) PMID:12074562
